# mitochondrial protein quality control

Organism: Canis lupus familiaris
Source: Gene Ontology annotations
Aspect: biological process
Evidence codes: IEA electronic annotation

The chemical reactions and pathways resulting in the breakdown of misfolded proteins in the mitochondrion, which are targeted for degradation.

Genes annotated directly: involved in, IEA (4):
AFG1L AFG3L2 OXA1L TMEM126A

Identifier: GO:0141164
Parent terms: is a protein quality control for misfolded or incompletely synthesized proteins
